GO term: static microtubule bundle
Species: Candida albicans SC5314
Database: Gene Ontology annotations
Description: A microtubule bundle that has a constant length, and in which microtubule sliding does not take place.
Identifier: GO:0099070
Parent terms: is a microtubule bundle
Aspect: cellular component
Evidence codes: IEA electronic annotation

Genes annotated directly (1):
- STU2: located in, IEA
